# Aspergillosis

Organism: Homo sapiens
Source: Harmonizome dataset DISEASES Text-mining Gene-Disease Association Evidence Scores 2025
Set type: disease
Association: gene-disease associations from automated text-mining of biomedical literature
Measurement: association by text-mining

An opportunistic mycosis that involves a spectrum of diseases of humans and animals caused by members of the genus Aspergillus infecting lungs, brain, kidney,heart, bone, eyes, sinuses, skin and gastrointestinal tract. It is a serious illnesses in people with a weakened immune system. (Human Disease Ontology, DOID_13564)

Genes (567):
CLEC7A, CYP51A1, CD4, CLEC6A, CARD9, IFNG, PTX3, CRP, CYP2C19, IL6, IL5, TNF, IL4, IL17A, IL1B, IL10, TLR2, CFTR, CSF2, CD8A, CSF3, CYP3A4, HHAT, TLR4, IL13,
PIGW, CXCL8, CALM3, ALB, CALML6, CALML4, CALML3, CALML5, BTK, IL1A, CLEC4E, CD209, TLR9, SYK, MYD88, PPIG, MBL2, IL2, MPO, CYP2C9, C12orf75, POLR2B, LTF, NCF1, TLR6,
TLR1, IL22, ELANE, CLEC1A, ATF7, GPT, IL5RA, CXCL1, CLEC4D, CHIT1, TSLP, PRTN3, SFTPD, TLR3, CCL3, CYBB, IL33, CD19, SFTPA2, ITGAX, ITGAM, CHIA, ATP12A, IL18, ATP4A,
CD52, CCL2, NCF4, FIBCD1, FCN1, CXCL10, IFNA1, FCGR3B, IL1R1, EPX, FCGR3A, CCL17, FCN2, NCF2, DHODH, RNASE3, ACE2, IL4R, STAT3, NLRP3, CD34, IFNB1, STAT1, PXYLP1, CIPC,
PTPRC, CCL5, CD101, BCL10, TGFB1, IDO1, CCL11, MALT1, TLR7, CYBA, CXCL2, DOCK8, CD40LG, CCR2, CAMP, IL17RA, GATA2, IL9, CASP1, MSMO1, ICAM3, INS, NOD2, HSP90AB1, CCL4,
IL17F, PRF1, CD86, CLC, CXCR2, IL15, HSP90AA1, C3, FOXP3, IL37, HSPA5, CRHR1, NCAM1, SERPINA1, F3, RNASE2, ITGAE, IL3, CCL20, HTN3, CD28, ITGB2, CYP3A5, PTMA, NFKB1,
CD80, PADI4, MTOR, F2, ACE, SIGIRR, IL17RC, TLR5, CTSG, FCER1G, CTLA4, TREM1, CCRL2, CDR2, NLRC4, GPT2, IL12RB1, AFG1L, PLG, CCR6, IDO2, CD40, XRCC5, NELFCD, FIP1L1,
RABAC1, ICAM1, ENPP3, MUC5AC, TNFSF4, SQLE, POSTN, IL7, APCS, IFNA2, SELL, CCR7, PIK3CD, DEFB4A, AIM2, IK, CLEC20A, TBX21, LY96, PPP3CB, PGM3, ITK, MRC1, GAPDH, CYBC1,
FN1, IFIH1, ERVW-1, CD274, PIK3CG, TLR10, IL23A, CCR3, FCGR2A, CXCL9, ZNF341, HLA-DRB1, FLT3, FCN3, FCER2, FKBP1A, ERV3-1, ERVFRD-1, PIK3CB, HMGCR, DUOX1, SELP, RAG1, PIK3CA, NOD1,
CX3CR1, CXCL5, PHKB, NXT2, CD38, IL2RA, BCR, PDCL, CCR5, HSPA4, HK1, MUC5B, HP, CARD11, CD1D, PXDNL, PXDN, IFNA17, MUC1, CD5, AKT1, IFNA4, GATA3, IFNA7, GFM1,
IFNA8, SIGLEC8, PROCR, IFNLR1, DEFB103A, IFNA13, IFNA16, IFNA14, IFNA21, IFNA10, IFNA6, IFNA5, ASPG, CYP2B6, POMC, HIF1A, HSPD1, CCL24, PDCD1, FCGR1A, ZHX2, EMB, UXS1, RGS21, CA14,
CSF1, LGALS3, JAK1, PLCG2, PLB1, TBL1X, CCL26, CKB, IRF4, BCL2, MATN3, UAP1, CKM, CKMT2, CKMT1B, ADA, TLR8, UGT1A9, ZNF569, CD68, CD33, HLA-A, IFNGR1, AHR, DUOX2,
MAVS, YAP1, CXCR3, CD22, UGT1A4, DNAH8, CD83, FCGR2B, CD27, CD69, TNFRSF1A, CXCR1, CCL22, CCR1, IL3RA, RGS8, SPI1, JAK2, SLC35A2, CD63, IFNAR1, RGS11, UGT2B7, STAT6, CD207,
TYK2, RGS13, NPPB, CD2, SELE, RGS20, CCL7, EGFR, CD79B, TNFRSF9, IL23R, UGT1A5, DEFB1, RGS12, TTR, DMXL1, NPTN, PPP3R1, GNPNAT1, KIT, IL18R1, ACR, C5AR1, IL1RN, UGT2B10,
GSDMD, KCNH6, TIRAP, ARG1, CXCR4, UGT2B11, NLRX1, ELN, LAMP1, UGT2B28, UGT2A3, UGT2A2, AGER, ABCB4, IRF3, RGS18, UPRT, PRDX5, UGT1A3, VAV1, RAG2, RGS17, ACTB, CD1C, TMPRSS2,
GZMB, RGS7, CYP1A2, LCN2, IL7R, RORC, LOC102723407, RGS10, RGS6, MASP2, CD247, TNFRSF8, NPSR1, JUN, ARAF, EDNRA, C4A, HAMP, ERG28, UGT2B15, ECE1, CEL, ORMDL3, UGT2B4, CASP8,
PTGDR2, RGS5, TNFRSF10B, CD276, SRC, RGS19, IRAK4, MMP9, PIK3C3, C3AR1, RGS16, HMGB1, SAA2, UGT2B17, FCRLA, IL25, CYP2C8, S100B, SC5D, RELB, CTRC, UGT1A8, METAP2, SAA1, AZU1,
TP53, UGT1A7, CD7, SCARF1, VCAM1, ITIH4, DPP4, PPP3CA, UGT1A10, CYCS, TXN, CRYBG1, AIRE, DENND1B, FUT4, IL33R, UGT1A6, CYP2D6, TOR1A, CLEC4A, VCX3A, UGT1A1, NFIX, EXOC3, RUBCN,
NFIC, SLC6A12, BPI, IL2RG, RASA1, MLLT10, MOGS, ADCY10, CANX, MME, CD163, JAK3, SOD1, HLA-B, MAP2K2, IRF7, VWF, CEP70, CXCL13, IRF8, CTSC, ANPEP, CD1B, CEACAM5, SFTPA1,
TNFSF13B, PDGFRA, LCE4A, SPN, CTRB1, RGS4, CASP3, ALK, LYSMD3, NCR1, CGA, EPRS1, ABL1, RGS1, ADAMTS13, CDC42, DAG1, CMA1, CTSS, CBS, BCL6, ZNF77, IL10RB, REL, STAT5B,
SLC26A9, CD1E, HLA-DQB1, PDCD1LG2, FMO3, TAC1, NFKBIA, LBP, CD79A, PSD, IFNL1, THBD, IRAK1, KCP, CFL1, GHITM, CLEC1B, SIDT1, NCR3, LCN1, TNFRSF4, CCL19, CD1A, TRAF6, CEACAM8,
C4B, CD44, LRBA, PHKA1, TRIM62, COPS7A, IRF1, CTRB2, PIK3C2A, TFRC, NR1I2, PI3, ACTA1, NPM1, REN, CTRL, S100A7, STAT2, CTSD, EPHA2, NOS2, TSR1, DEFB4B, MGAM2, RAC2,
MAPK3, SLCO1B1, CLEC12A, SDC1, BORA, ARNT2, HDAC9, AVP, HAVCR2, TNFRSF1B, UNC13D, LTA, TYRP1, SH2D1A, PRKCA, GPRC5D, CXCL12
